GO term: regulation of axonogenesis
Species: Gallus gallus
Database: Gene Ontology annotations
Description: Any process that modulates the frequency, rate or extent of axonogenesis, the generation of an axon, the long process of a neuron.
Identifier: GO:0050770
Parent terms: is a regulation of neuron projection development; is a regulation of anatomical structure morphogenesis
Regulates: regulates axonogenesis
Child terms with annotated genes: regulation of collateral sprouting (7); negative regulation of axonogenesis (9); positive regulation of axonogenesis (25)
Aspect: biological process
Evidence codes: IBA biological aspect of ancestor; IEA electronic annotation; ISS sequence or structural similarity

Genes annotated directly (2):
- LRRC4C (leucine rich repeat containing 4C): involved in, IBA; IEA
- EPHB3 (EPH receptor B3): involved in, IEA; ISS

Genes annotated directly: involved in, IBA (4):
PAK3, TIAM2, PAK1, PAK2

Genes annotated directly: involved in, IEA (5):
- CHN1 (chimerin 1)
- KIF13B (kinesin family member 13B)
- EPHA4 (EPH receptor A4)
- SLIT2 (slit guidance ligand 2)
- SIPA1L1 (signal induced proliferation associated 1 like 1)

Further genes annotated to more specific terms (34):
- BMPR2 (bone morphogenetic protein receptor type 2)
- CDH2 (cadherin 2)
- CHODL (chondrolectin)
- DIP2B (disco interacting protein 2 homolog B)
- DSCAM (DS cell adhesion molecule)
- EFNA5 (ephrin A5)
- EPHA7 (EPH receptor A7)
- GOLGA4 (golgin A4)
- ISLR (immunoglobulin superfamily containing leucine rich repeat)
- ISLR2 (immunoglobulin superfamily containing leucine rich repeat 2)
- JUP (junction plakoglobin)
- LRP4 (LDL receptor related protein 4)
- MAP2 (microtubule associated protein 2)
- MAP3K13 (mitogen-activated protein kinase kinase kinase 13)
- MAP6 (microtubule associated protein 6)
- NTN1 (netrin 1)
- NTRK2 (neurotrophic receptor tyrosine kinase 2)
- PLXNB2 (plexin B2)
- PLXNB3 (plexin B3)
- PLXND1 (plexin D1)
- POU4F2 (POU class 4 homeobox 2)
- PTPRS (protein tyrosine phosphatase, receptor type S)
- ROBO1 (roundabout guidance receptor 1)
- SEMA3G (semaphorin 3G)
- SEMA4D (semaphorin 4D)
- SEMA7A (semaphorin 7A)
- SLITRK1 (SLIT and NTRK like family member 1)
- THY1 (Thy-1 cell surface antigen)
- TRPV2 (transient receptor potential cation channel subfamily V member 2)
- TWF2 (twinfilin actin binding protein 2)
- ULK1 (unc-51 like autophagy activating kinase 1)
- ULK2 (unc-51 like autophagy activating kinase 2)
- VIM (vimentin)
- ZFYVE27 (zinc finger FYVE-type containing 27)
